Disease: Behcet's disease
Species: Danio rerio
Database: Alliance of Genome Resources disease annotations
Description: An autoimmune disease that is characterized by mucocutaneous manifestations, including recurrent oral and genital ulcerations, ocular manifestations, especially chronic relapsing uveitis, and systemic vasculitis involving arteries and veins of all sizes.
Identifier: DOID:13241
Synonyms: Adamantiades-Behcet disease; Adamantiades-Behcet Diseases; BD; Behcet's Syndrome; Behcet disease; Behcet Syndrome
Parent terms: is a autoimmune disease of cardiovascular system; is a anterior uveitis; is a mouth disease; is a primary immunodeficiency disease; is a vasculitis; is a Hereditary Autoinflammatory Diseases; is a vascular skin disease
Evidence codes: IEA electronic annotation

Associated genes (95):
- abcb4 (ATP binding cassette subfamily B member 4): implicated via orthology, IEA based on ABCB1 (Hsa)
- ace (angiotensin I converting enzyme (peptidyl-dipeptidase A) 1): implicated via orthology, IEA based on ACE (Hsa)
- adipoqa (adiponectin, C1Q and collagen domain containing, a): marker via orthology, IEA based on ADIPOQ (Hsa)
- adipoqb (adiponectin, C1Q and collagen domain containing, b): marker via orthology, IEA based on ADIPOQ (Hsa)
- apcs (amyloid P component, serum): marker via orthology, IEA based on CRP (Hsa)
- bfb (complement component bfb): marker via orthology, IEA based on CFB (Hsa)
- cat (catalase): marker via orthology, IEA based on CAT (Hsa)
- ccl38.1 (chemokine (C-C motif) ligand 38, duplicate 1): implicated via orthology, IEA based on CCL2 (Hsa) | marker via orthology, IEA based on CCL2 (Hsa)
- ccl38.6 (chemokine (C-C motif) ligand 38, duplicate 6): implicated via orthology, IEA based on CCL2 (Hsa) | marker via orthology, IEA based on CCL2 (Hsa)
- ccr11.1 (chemokine (C-C motif) receptor 11.1): marker via orthology, IEA based on CCR5 (Hsa)
- ccr2 (C-C motif chemokine receptor 2): marker via orthology, IEA based on CCR5 (Hsa)
- cd28 (CD28 molecule): implicated via orthology, IEA based on CTLA4 (Hsa)
- cd40lg (CD40 ligand): marker via orthology, IEA based on CD40LG (Hsa)
- cfb (complement factor B): marker via orthology, IEA based on CFB (Hsa)
- cfbl (complement factor b, like): marker via orthology, IEA based on CFB (Hsa)
- cpb2 (carboxypeptidase B2 (plasma)): marker via orthology, IEA based on CPB2 (Hsa)
- crp3 (C-reactive protein 3): marker via orthology, IEA based on CRP (Hsa)
- crp4 (C-reactive protein 4): marker via orthology, IEA based on CRP (Hsa)
- crp5 (c-reactive protein, pentraxin-related 5): marker via orthology, IEA based on CRP (Hsa)
- crp6 (C-reactive protein 6): marker via orthology, IEA based on CRP (Hsa)
- crp7 (C-reactive protein 7): marker via orthology, IEA based on CRP (Hsa)
- cyp1a (cytochrome P450, family 1, subfamily A): implicated via orthology, IEA based on CYP1A1 (Hsa)
- dhcr7 (7-dehydrocholesterol reductase): implicated via orthology, IEA based on DHCR7 (Hsa)
- edn1 (endothelin 1): marker via orthology, IEA based on EDN1 (Hsa)
- f5 (coagulation factor V): implicated via orthology, IEA based on F5 (Hsa)
- fas (Fas cell surface death receptor): marker via orthology, IEA based on FAS (Hsa)
- hbl1 (hexose-binding lectin 1): marker via orthology, IEA based on MBL2 (Hsa) | implicated via orthology, IEA based on MBL2 (Hsa)
- hbl2 (hexose-binding lectin 2): marker via orthology, IEA based on MBL2 (Hsa) | implicated via orthology, IEA based on MBL2 (Hsa)
- hbl4 (hexose-binding lectin 4): implicated via orthology, IEA based on MBL2 (Hsa) | marker via orthology, IEA based on MBL2 (Hsa)
- hmox1a (heme oxygenase 1a): marker via orthology, IEA based on HMOX1 (Hsa)
- hmox1b (heme oxygenase 1b): marker via orthology, IEA based on HMOX1 (Hsa)
- icam3 (intercellular adhesion molecule 3): implicated via orthology, IEA based on ICAM1 (Hsa)
- ifng1 (interferon gamma 1): marker via orthology, IEA based on IFNG (Hsa)
- ifng1r (interferon gamma related): marker via orthology, IEA based on IFNG (Hsa)
- ikbkg (inhibitor of nuclear factor kappa B kinase regulatory subunit gamma): implicated via orthology, IEA based on IKBKG (Hsa)
- il10 (interleukin 10): implicated via orthology, IEA based on IL10 (Hsa) | marker via orthology, IEA based on IL10 (Hsa)
- il17a/f1 (interleukin 17a/f1): marker via orthology, IEA based on IL17A (Hsa)
- il17a/f3 (interleukin 17a/f3): marker via orthology, IEA based on IL17A (Hsa)
- il1b (interleukin 1, beta): marker via orthology, IEA based on IL1B (Hsa)
- il1fma (interleukin-1 family member A): marker via orthology, IEA based on IL1RN (Hsa)
- il21r.1 (interleukin 21 receptor, tandem duplicate 1): implicated via orthology, IEA based on IL21R (Hsa)
- il21r.2 (interleukin 21 receptor, tandem duplicate 2): implicated via orthology, IEA based on IL21R (Hsa)
- il23r (interleukin 23 receptor): implicated via orthology, IEA based on IL23R (Hsa)
- il4 (interleukin 4): implicated via orthology, IEA based on IL4 (Hsa)
- il6 (interleukin 6 (interferon, beta 2)): marker via orthology, IEA based on IL6 (Hsa)
- irf8 (interferon regulatory factor 8): implicated via orthology, IEA based on IRF8 (Hsa)
- itga2.2 (integrin subunit alpha 2, tandem duplicate 2): implicated via orthology, IEA based on ITGA2 (Hsa)
- itga2.3 (integrin, alpha 2 (CD49B, alpha 2 subunit of VLA-2 receptor), tandem duplicate 3): implicated via orthology, IEA based on ITGA2 (Hsa)
- itgam.2 (integrin, alpha M (complement component 3 receptor 3 subunit), tandem duplicate 2): marker via orthology, IEA based on ITGAM (Hsa)
- mbl2 (mannose binding lectin 2): implicated via orthology, IEA based on MBL2 (Hsa) | marker via orthology, IEA based on MBL2 (Hsa)
- mhc1uba (major histocompatibility complex class I UBA): implicated via orthology, IEA based on HLA-B (Hsa)
- mhc1uma (major histocompatibility complex class I UMA): implicated via orthology, IEA based on HLA-B (Hsa)
- mhc1zba (major histocompatibility complex class I ZBA): implicated via orthology, IEA based on HLA-B (Hsa)
- mhc1zca (major histocompatibility complex class I ZCA): implicated via orthology, IEA based on HLA-B (Hsa)
- mhc1zda (major histocompatibility complex class I ZDA): implicated via orthology, IEA based on HLA-B (Hsa)
- mhc1zea (major histocompatibility complex class I ZEA): implicated via orthology, IEA based on HLA-B (Hsa)
- mhc1zfa (major histocompatibility complex class I ZFA): implicated via orthology, IEA based on HLA-B (Hsa)
- mhc1zja (major histocompatibility complex class I ZJA): implicated via orthology, IEA based on HLA-B (Hsa)
- mhc2d8.45b1 (major histocompatibility complex class II d8.45b1): implicated via orthology, IEA based on HLA-DQB1 (Hsa), HLA-DRB1 (Hsa)
- mhc2dab (major histocompatibility complex class II DAB gene): implicated via orthology, IEA based on HLA-DQB1 (Hsa), HLA-DRB1 (Hsa)
- mhc2dbb (major histocompatibility complex class II DBB gene): implicated via orthology, IEA based on HLA-DQB1 (Hsa), HLA-DRB1 (Hsa)
- mhc2dcb (major histocompatibility complex class II DCB gene): implicated via orthology, IEA based on HLA-DQB1 (Hsa), HLA-DRB1 (Hsa)
- mhc2dgb (major histocompatibility complex class II DGB gene): implicated via orthology, IEA based on HLA-DQB1 (Hsa), HLA-DRB1 (Hsa)
- mmp2 (matrix metallopeptidase 2): marker via orthology, IEA based on MMP2 (Hsa)
- mmp9 (matrix metallopeptidase 9): marker via orthology, IEA based on MMP9 (Hsa)
- nod2 (nucleotide-binding oligomerization domain containing 2): implicated via orthology, IEA based on NOD2 (Hsa)
- pon1 (paraoxonase 1): marker via orthology, IEA based on PON1 (Hsa)
- proza (protein Z, vitamin K-dependent plasma glycoprotein a): implicated via orthology, IEA based on PROZ (Hsa)
- prozb (protein Z, vitamin K-dependent plasma glycoprotein b): implicated via orthology, IEA based on PROZ (Hsa)
- ptpn22 (protein tyrosine phosphatase non-receptor type 22): implicated via orthology, IEA based on PTPN22 (Hsa)
- serpine1 (serpin peptidase inhibitor, clade E (nexin, plasminogen activator inhibitor type 1), member 1): marker via orthology, IEA based on SERPINE1 (Hsa)
- si:dkey-78a14.4 (si:dkey-78a14.4): implicated via orthology, IEA based on NAT2 (Hsa)
- si:dkey-78a14.5 (si:dkey-78a14.5): implicated via orthology, IEA based on NAT2 (Hsa)
- si:rp71-1f1.5 (si:rp71-1f1.5): implicated via orthology, IEA based on NAT2 (Hsa)
- slc11a2 (solute carrier family 11 member 2): implicated via orthology, IEA based on SLC11A1 (Hsa)
- sod1 (superoxide dismutase 1, soluble): marker via orthology, IEA based on SOD1 (Hsa)
- stat3 (signal transducer and activator of transcription 3 (acute-phase response factor)): implicated via orthology, IEA based on STAT3 (Hsa)
- stat4 (signal transducer and activator of transcription 4): implicated via orthology, IEA based on STAT4 (Hsa)
- tgfb1a (transforming growth factor, beta 1a): implicated via orthology, IEA based on TGFB1 (Hsa)
- tgfb1b (transforming growth factor, beta 1b): implicated via orthology, IEA based on TGFB1 (Hsa)
- tlr2 (toll-like receptor 2): implicated via orthology, IEA based on TLR2 (Hsa) | marker via orthology, IEA based on TLR2 (Hsa)
- tlr3 (toll-like receptor 3): marker via orthology, IEA based on TLR3 (Hsa)
- tlr4ba (toll-like receptor 4b, duplicate a): marker via orthology, IEA based on TLR4 (Hsa) | implicated via orthology, IEA based on TLR4 (Hsa)
- tnfa (tumor necrosis factor a (TNF superfamily, member 2)): implicated via orthology, IEA based on TNF (Hsa)
- tnfb (tumor necrosis factor b (TNF superfamily, member 2)): implicated via orthology, IEA based on TNF (Hsa)
- tnfrsf1a (tumor necrosis factor receptor superfamily, member 1a): marker via orthology, IEA based on TNFRSF1A (Hsa)
- vdra (vitamin D receptor a): implicated via orthology, IEA based on VDR (Hsa)
- vdrb (vitamin D receptor b): implicated via orthology, IEA based on VDR (Hsa)
- vegfaa (vascular endothelial growth factor Aa): marker via orthology, IEA based on VEGFA (Hsa)
- vegfab (vascular endothelial growth factor Ab): marker via orthology, IEA based on VEGFA (Hsa)
- vim (vimentin): implicated via orthology, IEA based on VIM (Hsa)
- viml (vimentin like): implicated via orthology, IEA based on VIM (Hsa)
- vwf (von Willebrand factor): implicated via orthology, IEA based on VWF (Hsa)
- zgc:101040 (zgc:101040): implicated via orthology, IEA based on NAT2 (Hsa)
- zgc:103601 (zgc:103601): implicated via orthology, IEA based on NAT2 (Hsa)
